Pathway: Aspartate and asparagine metabolism
Species: Rattus norvegicus
Database: Reactome, Enrichment Map gene sets
Identifier: 10183819
Note: members projected from human orthologs

Genes (11):
Asns, Aspa, Aspg, Folh1, Gadl1, Got1, Got2, Naalad2, Nat8l, Slc25a12, Slc25a13
